RBM43 (Homo sapiens): relations recorded in curated interaction databases

RBM43 interacts with ARHGAP8 (BioGRID) [PMID 33961781]; DAZAP2 (IntAct/BioGRID) [PMID 32296183]; DTX3L (BioGRID) [PMID 33961781]; ESR2 (IntAct) [PMID 21182203]; FTL (BioGRID) [PMID 33961781]; IKZF1 (IntAct/BioGRID) [PMID 32296183]; MAPK14 (BioGRID) [PMID 33961781]; MAPKAPK2 (BioGRID) [PMID 33961781]; PARP9 (BioGRID) [PMID 33961781]; RNF123 (BioGRID) [PMID 29676528].